Set: PMC2880522__F1
Species: Homo sapiens
Database: Harmonizome dataset PFOCR Pathway Figure Associations 2024
Description: Results of a Pathway Studio® analysis of direct relationships between the components of the protein-bound fraction of renal cyst fluid (Pathway Figure Optical Character Recognition, )
Study: PMC2880522
Link: https://pfocr.wikipathways.org/figures/PMC2880522__F1.html
Set type: pathway
Association: protein-pathway associations extracted from figures in published literature
Measurement: association by literature curation

Genes (12):
AHSG, ALB, APOA1, APOH, C3, F12, FGA, KRT1, KRT10, PLG, SERPINA1, SERPINC1
